Organism: Homo sapiens
Source: MSigDB 2026.2.Hs, GO biological process

Members (54):
- MIR128-1 (microRNA 128-1)
- SMAD3 (SMAD family member 3)
- MIR27A (microRNA 27a)
- SIRT2 (sirtuin 2)
- ANKRD26 (ankyrin repeat domain 26)
- ZFP36L2 (ZFP36 like 2 zinc finger CCCH-type)
- TNF (tumor necrosis factor)
- MIR483 (microRNA 483)
- MIR448 (microRNA 448)
- LRP3 (LDL receptor related protein 3)
- GPER1 (G protein-coupled estrogen receptor 1)
- TRIB2 (tribbles pseudokinase 2)
- FOXO1 (forkhead box O1)
- TRPV4 (transient receptor potential cation channel subfamily V member 4)
- EHMT1 (euchromatic histone lysine methyltransferase 1)
- ADIPOQ (adiponectin, C1Q and collagen domain containing)
- RBX1 (ring-box 1)
- RORA (RAR related orphan receptor A)
- CUL2 (cullin 2)
- CCN4 (cellular communication network factor 4)
- WNT5A (Wnt family member 5A)
- FERMT2 (FERM domain containing kindlin 2)
- PRDM16 (PR/SET domain 16)
- PTGR3 (prostaglandin reductase 3)
- IL6 (interleukin 6)
- MIR27B (microRNA 27b)
- SIRT1 (sirtuin 1)
- E2F1 (E2F transcription factor 1)
- RUNX1T1 (RUNX1 partner transcriptional co-repressor 1)
- ZFPM2 (zinc finger protein, FOG family member 2)
- TRIO (trio Rho guanine nucleotide exchange factor)
- CCDC85B (coiled-coil domain containing 85B)
- APPBP2 (amyloid beta precursor protein binding protein 2)
- BMP2 (bone morphogenetic protein 2)
- ENPP1 (ectonucleotide pyrophosphatase/phosphodiesterase 1)
- BBS12 (Bardet-Biedl syndrome 12)
- BCAT2 (branched chain amino acid transaminase 2)
- MIR107 (microRNA 107)
- TRIB3 (tribbles pseudokinase 3)
- MIR138-1 (microRNA 138-1)
- GPS2 (G protein pathway suppressor 2)
- PIN1 (peptidylprolyl cis/trans isomerase, NIMA-interacting 1)
- TGFB1 (transforming growth factor beta 1)
- FLCN (folliculin)
- EP300 (EP300 lysine acetyltransferase)
- WWTR1 (WW domain containing transcription regulator 1)
- SLC7A10 (solute carrier family 7 member 10)
- YAP1 (Yes1 associated transcriptional regulator)
- WNT10B (Wnt family member 10B)
- BMAL1 (basic helix-loop-helix ARNT like 1)
- WNT1 (Wnt family member 1)
- MIR548D1 (microRNA 548d-1)
- ASXL1 (ASXL transcriptional regulator 1)
- MIR103A1 (microRNA 103a-1)

Gene set: GOBP_NEGATIVE_REGULATION_OF_FAT_CELL_DIFFERENTIATION
negative regulation of fat cell differentiation
Exact source: GO:0045599
